Phenotype: impaired passive avoidance behavior
Species: Mus musculus
Database: Mouse Genome Informatics, Mammalian Phenotype annotations of single-gene genotypes
Description: decrease in or absence of the latency of an animal to enter an hostile environment where it receives a unpleasant or punishing stimuli applied previously
Identifier: MP:0004000
Parent terms: is a abnormal passive avoidance behavior; is a decreased fear-related response; is a impaired avoidance learning behavior

Genes whose perturbation gives this phenotype (35):
- Adra1b (adrenergic receptor, alpha 1b): Adra1b<tm1Cta>/Adra1b<tm1Cta> PMID:11115730
- App (amyloid beta precursor protein): App<tm1Somm>/App<tm1Somm> PMID:17884188
- Arsg (arylsulfatase G): Arsg<tm1Tdi>/Arsg<tm1Tdi> PMID:22689975
- Arx (aristaless related homeobox): Arx<tm3Kki>/Y PMID:19605412; Arx<tm4Kki>/Y PMID:19605412
- Atp1a3 (ATPase, Na+/K+ transporting, alpha 3 polypeptide): Atp1a3<tm1.1Tmklh>/Atp1a3<+> PMID:27549929
- Atp6v1b2 (ATPase, H+ transporting, lysosomal V1 subunit B2): Atp6v1b2<tm1Yoyu>/Atp6v1b2<tm1Yoyu> PMID:31257146; Atp6v1b2<tm1Yoyu>/Atp6v1b2<+> PMID:31257146
- Bace1 (beta-site APP cleaving enzyme 1): Bace1<tm1Pcw>/Bace1<tm1Pcw> PMID:18385378
- Bex3 (brain expressed X-linked 3): Bex3<em1Jjcar>/Bex3<em1Jjcar> PMID:33100228
- Camkmt (calmodulin-lysine N-methyltransferase): Camkmt<tm1Rpav>/Camkmt<tm1Rpav> PMID:26247364
- Chrnb2 (cholinergic receptor nicotinic beta 2 subunit): Chrnb2<tm1Jpc>/Chrnb2<tm1Jpc> PMID:7870173
- Disc1 (disrupted in schizophrenia 1): Disc1<m1H>/Disc1<m1H> PMID:26728762
- Esr1 (estrogen receptor 1 (alpha)): Esr1<tm1Ksk>/Esr1<tm1Ksk> PMID:11074057
- Fmr1 (fragile X messenger ribonucleoprotein 1): Fmr1<tm1Cgr>/Y PMID:18093519; Fmr1<tm1Usdn>/Y PMID:21220020
- Gabbr1 (gamma-aminobutyric acid type B receptor subunit 1): Gabbr1<tm1Bet>/Gabbr1<tm1Bet> PMID:11498050; Gabbr1<tm1Bet>/Gabbr1<+> PMID:11498050
- Gabbr2 (gamma-aminobutyric acid type B receptor subunit 2): Gabbr2<tm1Bet>/Gabbr2<tm1Bet> PMID:15240800
- Gabra1 (gamma-aminobutyric acid type A receptor subunit alpha 1): Gabra1<tm3.1Geh>/Gabra1<tm3.1Geh> PMID:16832820
- Gm2a (GM2 ganglioside activator protein): Gm2a<tm1Rlp>/Gm2a<tm1Rlp> PMID:9223328
- Grin1 (glutamate receptor, ionotropic, NMDA1 (zeta 1)): Grin1<Rgsc174>/Grin1<+>
- Htr2c (5-hydroxytryptamine (serotonin) receptor 2C): Htr2c<tm1Arte>/Y PMID:25257581
- Il33 (interleukin 33): Il33<tm1(KOMP)Vlcg>/Il33<tm1(KOMP)Vlcg> PMID:28675392
- Kalrn (kalirin, RhoGEF kinase): Kalrn<tm2.1Npl>/Kalrn<tm2.1Npl> PMID:23116210; Kalrn<tm2.1Npl>/Kalrn<+> PMID:23116210
- Nps (neuropeptide S): Nps<tm1.1Rkr>/Nps<tm1.1Rkr> PMID:28548278
- Nr4a2 (nuclear receptor subfamily 4, group A, member 2): Nr4a2<tm1Tpe>/Nr4a2<+> PMID:17457314
- Otc (ornithine transcarbamylase): Otc<spf>/Y PMID:8750014
- Phf8 (PHD finger protein 8): Phf8<tm1.1Cdcn>/Y PMID:29317619
- Plppr5 (phospholipid phosphatase related 5): Plppr5<em2Gpt>/Plppr5<em2Gpt> PMID:33692754
- Rgsc1002: Rgsc1002/Rgsc1002<+>
- Rnf180 (ring finger protein 180): Rnf180<tm1.1Jaru>/Rnf180<tm1.1Jaru> PMID:23926250
- Ryr3 (ryanodine receptor 3): Ryr3<tm1Tno>/Ryr3<tm1Tno> PMID:10719224; Ryr3<tm1Tno>/Ryr3<+> PMID:10719224
- Slc2a1 (solute carrier family 2 (facilitated glucose transporter), member 1): Slc2a1<Rgsc200>/Slc2a1<+>
- Sp4 (trans-acting transcription factor 4): Sp4<tm3(Sp4)Krc>/Sp4<tm3(Sp4)Krc> PMID:15558077
- Tacr3 (tachykinin receptor 3): Tacr3<tm1Jasi>/Tacr3<tm1Jasi> PMID:17558564
- Thop1 (thimet oligopeptidase 1): Thop1<Gt(CSG163)Byg>/Thop1<Gt(CSG163)Byg> PMID:31431000
- Tnc (tenascin C): Tnc<tm1Msch>/Tnc<tm1Msch> PMID:16553788
- Vrk3 (vaccinia related kinase 3): Vrk3<Gt(YTA189)Byg>/Vrk3<Gt(YTA189)Byg> PMID:28899869
